Listeria monocytogenes 08-5923: curated Gene Ontology annotations
Source: UniProt-GOA
Evidence codes: ISS sequence or structural similarity

extracellular region (cellular component, GO:0005576)
- hly (Listeriolysin O): located in, ISS

host cell membrane (cellular component, GO:0033644)
- hly: located in, ISS

host cell plasma membrane (cellular component, GO:0020002)
- hly: located in, ISS
